Organism: Homo sapiens
Source: Gene Ontology annotations
Aspect: molecular function
Evidence codes: EXP inferred from experiment; IBA biological aspect of ancestor; IDA direct assay; IEA electronic annotation; IMP mutant phenotype; TAS traceable author statement

Genes annotated directly (2):
- FBP1 (fructose-bisphosphatase 1): enables, IDA PMID:16442285; EXP PMID:17350621; IDA PMID:18650089; IMP PMID:19259699; 6 more
- FBP2 (fructose-bisphosphatase 2): enables, TAS; IEA; IBA

GO term: fructose 1,6-bisphosphate 1-phosphatase activity
Catalysis of the reaction: D-fructose 1,6-bisphosphate + H2O = D-fructose 6-phosphate + phosphate.
Identifier: GO:0042132
Parent terms: is a sugar-phosphatase activity
